Organism: Rattus norvegicus
Source: Gene Ontology annotations
Aspect: molecular function
Further genes annotated only to more specific terms: 456
Evidence codes: IBA biological aspect of ancestor; IDA direct assay; IEA electronic annotation; ISO sequence orthology; ISS sequence or structural similarity; TAS traceable author statement

Genes annotated directly (5):
- Bax (BCL2 associated X, apoptosis regulator): enables, ISS; IBA; ISO
- Bcl2 (BCL2, apoptosis regulator): enables, IBA; ISO
- Gja1 (gap junction protein, alpha 1): enables, TAS
- Mpv17 (mitochondrial inner membrane protein MPV17): enables, ISS; IBA; ISO
- P2rx7 (purinergic receptor P2X 7): enables, IDA PMID:18519738; ISO

Genes annotated directly: enables, IEA; ISO (4):
- Trpa1
- Chrnb1 (cholinergic receptor nicotinic beta 1 subunit)
- Ano9 (anoctamin 9)
- Aqp9 (aquaporin 9)

Genes annotated directly: enables, IEA (19):
- Aqp1 (aquaporin 1)
- Aqp10 (aquaporin 10)
- Aqp11 (aquaporin 11)
- Aqp12a (aquaporin 12A)
- Aqp2 (aquaporin 2)
- Aqp3 (aquaporin 3 (Gill blood group))
- Aqp4 (aquaporin 4)
- Aqp5 (aquaporin 5)
- Aqp6 (aquaporin 6)
- Aqp7 (aquaporin 7)
- Aqp8 (aquaporin 8)
- Best1 (bestrophin 1)
- Best2 (bestrophin 2)
- Best3 (bestrophin 3)
- Best4 (bestrophin 4)
- Mip (major intrinsic protein of lens fiber)
- Panx1 (Pannexin 1)
- Panx2 (pannexin 2)
- Panx3 (pannexin 3)

Genes annotated directly: enables, IBA (6):
- Bcl2a1 (BCL2-related protein A1)
- Bcl2l1 (Bcl2-like 1)
- Bcl2l10 (Bcl2-like 10)
- Bcl2l2 (Bcl2-like 2)
- Bok (BCL2 family apoptosis regulator BOK)
- Mcl1 (MCL1 apoptosis regulator, BCL2 family member)

Shown not to apply (1):
- Tmem266 (transmembrane protein 266): enables, ISO

GO term: channel activity
Enables the energy-independent facilitated diffusion of a solute through a transmembrane aqueous pore or channel. Stereospecificity is not exhibited but this transport may be specific for a particular molecular species or class of molecules.
Identifier: GO:0015267
Synonyms: channel/pore class transporter activity; nonselective channel activity
Parent terms: is a passive transmembrane transporter activity
Child terms with annotated genes: monoatomic ion channel activity (428); ammonium channel activity (9); water channel activity (13); glycerol channel activity (5); methylammonium channel activity (1); urea channel activity (4); wide pore channel activity (36); gated channel activity (314); narrow pore channel activity (18); hydrogen peroxide channel activity (3); bicarbonate channel activity (3)
